# Primary Lesion

Organism: Homo sapiens
Source: Enrichr library DisGeNET
Set type: genes associated with a disease
Resource: https://www.disgenet.org

Genes (32):
FN1 BRAF TYRP1 LCK MGMT RIMS2 PROM1 EIF3A VIM S100B ALK EEF1A2 TP53 SERPINE1 EML4 EGFR CXCR4 ABCB1 PTP4A3 ERBB2 CDKN2A SMAD4 MIR21 KIT S100A6
SMR3B RET MIR155 STAT3 ROS1 COL1A2 IL10
